Testosterone Glucuronide
Homo sapiens, Enrichr library Metabolomics Workbench Metabolites 2022

Set type: enzymes and proteins linked to a metabolite
Resource: https://www.metabolomicsworkbench.org/

Genes (17):
UGT2B15, UGT2B10, UGT1A6, UGT1A10, UGT2A1, UGT1A5, UGT1A9, UGT2B28, UGT2B7, UGT2A2, UGT1A3, UGT2B4, UGT1A4, UGT1A8, UGT2B17, UGT2B11, UGT1A7
